Disease: Acute miliary tuberculosis
Species: Homo sapiens
Database: DisGeNET, all sources
UMLS: C0152915
Class: Disease or Syndrome

Score below 0.1, mostly text-mined (8):
IL12RB1 IFNG IFNGR1 CCL2 STAT1 TNF TSC1 TSC2
